Gene set: rela
Organism: Homo sapiens
Source: Harmonizome dataset GeneRIF Biological Term Annotations
Set type: biological term
Association: gene-biological term associations from literature-supported statements describing functions of genes
Measurement: association by literature curation
v-rel avian reticuloendotheliosis viral oncogene homolog A. NF-kappa-B is a ubiquitous transcription factor involved in several biological processes. It is held in the cytoplasm in an inactive state by specific inhibitors. Upon degradation of the inhibitor, NF-kappa-B moves to the nucleus and activates transcription of specific genes. NF-kappa-B is composed of NFKB1 or NFKB2 bound to either REL, RELA, or RELB. The most abundant form of NF-kappa-B is NFKB1 complexed with the product of this gene, RELA. Four transcript variants encoding different isoforms have been found for this gene. [provided by RefSeq, Sep 2011] (NCBI Entrez Gene Database, 5970)

Genes (61):
AHR, BMP4, BRD4, CD28, CDKN2A, CEBPA, CEBPB, CHUK, CMIP, COMMD1, CXCL8, CXCR2, DPF3, ERBB2, FOXP3, HPSE, IKBKB, IL12A, IL12B, IL1B, IL23A, IL2RA, IL6, KAT2A, KCNJ12,
KLF2, MAPK14, MEOX2, MIR21, MIR221, MIR222, MMP9, MYC, NFKB1, NFKB2, NFKBIA, NMRAL1, NPM1, OXTR, PIAS3, PPM1A, PTGS2, PYDC2, REL, RELA, RELB, RPS6KA5, SETD6, SETD7, SMAD7,
STAT3, STAT5B, TAB2, TGFB1, TNC, TNF, TP53, TP63, WAS, XIAP, YY1
